Organism: Mus musculus
Source: miEAA, NPInter mature

microRNAs (15):
- mmu-miR-128-3p
- mmu-miR-138-5p
- mmu-miR-204-5p
- mmu-miR-211-5p
- mmu-miR-3064-5p
- mmu-miR-3085-3p
- mmu-miR-342-3p
- mmu-miR-377-3p
- mmu-miR-384-3p
- mmu-miR-491-5p
- mmu-miR-5129-3p
- mmu-miR-6539
- mmu-miR-665-3p
- mmu-miR-7003-5p
- mmu-miR-7670-3p

microRNA set: NONMMUG033651
